Hepatitis
Homo sapiens, Comparative Toxicogenomics Database

Identifier: MESH:D006505

Marker or mechanism genes (15):
- ALB (albumin): PMID 21851314
- IFNG (interferon gamma): PMID 3091246
- GNMT (glycine N-methyltransferase): PMID 21137059
- FASLG (Fas ligand): PMID 19706026
- SPARC (secreted protein acidic and cysteine rich): PMID 23408952
- ENPP2 (ectonucleotide pyrophosphatase/phosphodiesterase 2): PMID 17850827
- KEAP1 (kelch like ECH associated protein 1): PMID 20404090
- F2R (coagulation factor II thrombin receptor): PMID 21907177
- TNF (tumor necrosis factor): PMID 25200604
- ATP7B (ATPase copper transporting beta): PMID 14574444, 15135151
- CAT (catalase): PMID 1937386
- GZMB (granzyme B): PMID 19706026
- PARP1 (poly(ADP-ribose) polymerase 1): PMID 20561897
- TF (transferrin): PMID 21907177
- INS (insulin): PMID 12243603

Therapeutic target genes (1):
- HMOX1 (heme oxygenase 1): PMID 14512878
